Gene set: Cercopithecine betaherpesvirus 5 membrane protein US27D (gene: US27D)
Species: Homo sapiens
Database: Enrichr library Virus-Host PPI P-HIPSTer 2020
Set type: human proteins that interact, or are predicted to interact, with a virus or viral protein
Resource: http://phipster.org/

Genes (28):
ADRB2, APP, ATM, BAG3, BRCA1, CTNNB1, CUL3, ESR1, FN1, GRB2, GTF2I, HSPA4, HSPA8, PIK3R3, PSMD1, SFN, SRC, STAT1, STAT3, TERF1, TERF2, UBC, YWHAB, YWHAE, YWHAG,
YWHAH, YWHAQ, YWHAZ
